Organism: Homo sapiens
Source: miEAA, SM2miR mature

microRNAs (1):
hsa-miR-328-3p

microRNA set: Tanshinone IIA
